Disease: Fasciculation
Species: Homo sapiens
Database: Rat Genome Database disease ontology annotations
Description: Involuntary contraction of the muscle fibers innervated by a motor unit. Fasciculations may be visualized as a muscle twitch or dimpling under the skin, but usually do not generate sufficient force to move a limb. They may represent a benign condition or occur as a manifestation of MOTOR NEURON DISEASE or PERIPHERAL NERVOUS SYSTEM DISEASES. (Adams et al., Principles of Neurology, 6th ed, p1294)
Identifier: DOID:9001745
Synonyms: Benign Fasciculation; Fasciculations; Muscular Fasciculation; Skeletal Muscle Fasciculation; Tongue Fasciculation
Parent terms: is a Neuromuscular Manifestations
Evidence codes: EXP inferred from experiment; IAGP association of genotype and phenotype

Genes annotated directly (9):
- TARDBP (TAR DNA binding protein): IAGP from ClinVar PMID:18309045; IAGP from ClinVar PMID:18802454
- ALG2 (ALG2 alpha-1,3/1,6-mannosyltransferase): IAGP from ClinVar PMID:25741868
- UNC13A (unc-13 homolog A): IAGP from ClinVar PMID:25741868
- TRPV4 (transient receptor potential cation channel subfamily V member 4): IAGP from ClinVar PMID:28492532
- SOD1 (superoxide dismutase 1): IAGP from ClinVar PMID:11676987
- SCN8A (sodium voltage-gated channel alpha subunit 8): IAGP from ClinVar
- TFG (trafficking from ER to golgi regulator): IAGP from ClinVar PMID:22883144
- KCNA1 (potassium voltage-gated channel subfamily A member 1): IAGP from ClinVar PMID:28492532
- BCHE (butyrylcholinesterase): EXP from CTD PMID:6465587
